Organism: Mus musculus
Source: Mouse Genome Informatics, Mammalian Phenotype annotations of single-gene genotypes

Genes whose perturbation gives this phenotype (5):
- Alk (anaplastic lymphoma kinase): Alk<tm1.1Ics>/? PMID:24811913; Alk<tm2.1Ics>/Alk<+> PMID:24811913; Alk<tm2.1Ics>/Alk<tm2.1Ics> PMID:24811913
- Creb1 (cAMP responsive element binding protein 1): Creb1<tm1Gsc>/Creb1<tm1Gsc> PMID:17376811
- Elp1 (elongator complex protein 1): Elp1<tm1.2Id>/Elp1<tm1.2Id> PMID:22922231; Elp1<tm1.1Id>/Elp1<tm1.2Id> PMID:22922231
- Ntf3 (neurotrophin 3): Ntf3<tm1Jae>/Ntf3<tm1Jae> PMID:11015591; Ntf3<tm1Jae>/Ntf3<+> PMID:11015591
- Ret (ret proto-oncogene): Ret<tm1Cos>/Ret<tm1Cos> PMID:8565847

Phenotype: abnormal stellate ganglion morphology
any structural anomaly of the group of neurons formed by the fusion of the inferior cervical and first thoracic ganglia
Identifier: MP:0001017
Synonyms: abnormal cervicothoracic ganglion morphology; abnormal stellate ganglia morphology; stellate ganglion dysplasisa
Parent terms: is a abnormal paravertebral ganglion morphology
